# xenobiotic transport across blood-brain barrier

Organism: Canis lupus familiaris
Source: Gene Ontology annotations
Aspect: biological process
Evidence codes: IEA electronic annotation

The directed movement of a xenobiotic through the blood-brain barrier.

Genes annotated directly (2):
- ABCB1 (ATP binding cassette subfamily B member 1): involved in, IEA
- ABCC1 (ATP binding cassette subfamily C member 1): involved in, IEA

Identifier: GO:1990962
Parent terms: is a xenobiotic transport; is a transport across blood-brain barrier
